# regulation of white fat cell proliferation

Organism: Sus scrofa
Source: Gene Ontology annotations
Aspect: biological process
Evidence codes: IEA electronic annotation

Any process that modulates the frequency, rate or extent of white fat cell proliferation.

Genes annotated directly (1):
- FTO (FTO alpha-ketoglutarate dependent dioxygenase): involved in, IEA

Further genes annotated to more specific terms (1):
- VSTM2A (V-set and transmembrane domain containing 2A)

Identifier: GO:0070350
Synonyms: regulation of white adipocyte proliferation; regulation of white adipose cell proliferation
Parent terms: is a regulation of fat cell proliferation
Regulates: regulates white fat cell proliferation
Child terms with annotated genes: positive regulation of white fat cell proliferation (1)
